malleus cartilage condensation
Mus musculus, Alliance of Genome Resources curated wild-type expression

Identifier: EMAPA:18229
Parent terms: is a ossicle cartilage condensation
Aspect: anatomical structure

Genes expressed here (3):
- Col2a1 (collagen, type II, alpha 1): (TS22, RNA in situ) PMID:32319178
- Gsc (goosecoid homeobox): (TS22, RNA in situ) PMID:8101169
- Sox9 (SRY (sex determining region Y)-box 9): (TS22, RNA in situ) PMID:17586487; (TS22, RNA in situ) PMID:32319178
